# ESRRB (estrogen related receptor beta)

Organism: Homo sapiens
Source: TFLink, small-scale evidence

Targets (1):
- BCAS2 (BCAS2 pre-mRNA processing factor): inferred by curator [TRRUST]; PMID 24667650, 29087512
